GOBP_VITAMIN_E_METABOLIC_PROCESS
Mus musculus, MSigDB 2026.2.Mm, GO biological process

vitamin E metabolic process

Exact source: GO:0042360

Members (5):
- Cyp4f15 (cytochrome P450, family 4, subfamily f, polypeptide 15)
- Ttpa (tocopherol (alpha) transfer protein)
- Nqo1 (NAD(P)H dehydrogenase, quinone 1)
- Npc1l1 (NPC1 like intracellular cholesterol transporter 1)
- Pltp (phospholipid transfer protein)
